Organism: Saccharomyces cerevisiae S288C
Source: Gene Ontology annotations
Aspect: cellular component
Evidence codes: IPI physical interaction

Genes annotated directly (3):
- EAF7 (Eaf7p): part of, IPI PMID:24843044
- EAF5 (Eaf5p): part of, IPI PMID:24843044
- EAF3 (Eaf3p): part of, IPI PMID:24843044

GO term: TINTIN complex
A protein complex involved in the disassembly and subsequent reassembly of nucleosomes. It associates with the coding region of transcriptionally active genes where it interacts with the RNA polymerase II and affects its processivity during co-transcriptional RNA processing and maturation. It exists as a functionally independent part of the NuA4 complex.
Identifier: GO:1990453
Synonyms: eaf5/7/3 complex
Parent terms: is a nuclear protein-containing complex
